cholesterol transfer activity
Danio rerio, Gene Ontology annotations

Removes cholesterol from a membrane or a monolayer lipid particle, transports it through the aqueous phase while protected in a hydrophobic pocket, and brings it to an acceptor membrane or lipid particle.

Identifier: GO:0120020
Synonyms: cholesterol carrier activity
Parent terms: is a sterol transfer activity
Aspect: molecular function
Evidence codes: IBA biological aspect of ancestor; IEA electronic annotation; ISS sequence or structural similarity

Genes annotated directly (4):
- apoa1a (apolipoprotein A1a): enables, ISS; IBA
- star (steroidogenic acute regulatory protein): enables, IEA; ISS
- star2 (steroidogenic acute regulatory protein 2): enables, IEA
- stard3 (StAR related lipid transfer domain containing 3): enables, IEA; ISS

Genes annotated directly: enables, IBA (6):
apoa1b, apoba, apobb.1, apobb.2, apoeb, zgc:162608
